TATDN1 (Homo sapiens): relations recorded in MSigDB transcription factor motif sets

TATDN1 has its expression controlled by PITX2; REL; RELA.